ICD10:F9
Homo sapiens, DISEASES (Jensen lab), knowledge channel; confidence from 1 to 5

Genes annotated directly (1):
- SLITRK1 (SLIT and NTRK like family member 1): confidence 5, MedlinePlus
